microRNA set: Coronary Vessels
Species: Rattus norvegicus
Database: miEAA, miRWalk Organs mature

microRNAs (1):
rno-miR-1-3p
